recognition of apoptotic cell
Mus musculus, Gene Ontology annotations

The process in which a cell interprets signals (in the form of specific proteins and lipids) on the surface of a dying cell which it will engulf and remove by phagocytosis.

Identifier: GO:0043654
Synonyms: detection of apoptotic cell; detection of apoptotic cell corpse; detection of cell corpse; recognition of apoptotic cell corpse; recognition of cell corpse
Parent terms: is a phagocytosis, recognition; part of apoptotic cell clearance
Aspect: biological process
Evidence codes: IBA biological aspect of ancestor; IDA direct assay; IEA electronic annotation; IMP mutant phenotype; ISO sequence orthology; ISS sequence or structural similarity

Genes annotated directly (5):
- Fcnb (ficolin B): involved in, IEA
- Jmjd6 (jumonji domain containing 6): acts upstream of or within, IDA PMID:10811223; IMP PMID:14645847
- Megf10 (multiple EGF-like-domains 10): acts upstream of or within, IDA PMID:19915564; IMP PMID:19915564
- Pear1 (platelet endothelial aggregation receptor 1): acts upstream of or within, IDA PMID:19915564; IMP PMID:19915564
- Scarb1 (scavenger receptor class B, member 1): involved in, IBA; ISO; IEA; ISS PMID:9211901
